pulmonary hypertension
Homo sapiens, Harmonizome dataset DISEASES Text-mining Gene-Disease Association Evidence Scores

Increased VASCULAR RESISTANCE in the PULMONARY CIRCULATION, usually secondary to HEART DISEASES or LUNG DISEASES.. A syndrome with pathological changes in the pulmonary arteries and impaired PULMONARY CIRCULATION that can be the result of PULMONARY HYPERTENSION. Ayerza syndrome is characterized by slowly developing ASTHMA; BRONCHITIS; DYSPNEA; and CYANOSIS in association with POLYCYTHEMIA. (Experimental Factor Ontology, EFO_0001361)

Set type: disease
Association: gene-disease associations from automated text-mining of biomedical literature
Measurement: association by text-mining

Genes (561):
EDN1 PDE5A BMPR2 NOS3 EDNRA NPR1 GUCY2C NPPA CPB1 ADM PDZK1IP1 PTGIR ACE KCNA5 SLC6A4 PTGIS UTS2 HIF1A NPPB TRPC1 EDNRB CAV1 TBXAS1 NOX4 TRPC6
CTH DECR1 TRPC4 SOD2 YME1L1 ALB PGF ECE1 VWF HMOX1 TNF ACVRL1 IL6 VIP NFATC3 MME VEGFA CAT PDE1C PCNA ACE2 APLNR TGFB1 ANGPT1 DDAH1
NOTCH1 F3 NPPC SNRNP70 SLC16A8 CALCRL KNG1 MMP2 TNC ROCK2 ROCK1P1 PLAT POMC PLG CRH TRPV4 CSH1 IL1B CALCA ROCK1 CSH2 ELN CYP2J2 PPARG BMP4
PDE4A ERAS REN AKT1 SLC6A11 TAGLN EDN3 NOS1 SAR1A RAMP2 RAP2B RAB1B TBXA2R RAMP1 ARF3 FLT1 FN1 FCGRT SFTPC PDGFB RETNLB EGR1 NOS2 MLX PPP1R12A
BMPR1A SLC38A4 MMP9 NFAT5 CRP THBD FOXF1 GCH1 NPR3 SFTPB HDX IGF1 CCL2 SERPINC1 EDDM3A CASP3 CCN2 F9 TRPC3 CSN3 ARHGEF12 HBA2 F8 TNNT2 ICAM1
HSD11B2 TNNI3 CXCL12 SELE SMAD9 VASP DNAH8 CXCL8 YOD1 PDE1A MPO SMAD2 SOD3 ABCG2 KCNA2 TPH1 RAC1 SELP EGLN3 F2 LBX2 RBMS1 AVP IGFBP1 S100A4
SLC16A3 EPAS1 EDDM3B VCAM1 TAC1 KCNS1 BMP2 BRD4 ACKR5 RAC3 THBS1 ADM2 FGF2 RPIA HBA1 APEH EDN2 PTGS2 STAT3 LEP CD34 KCNG3 EPHX2 SERPINE1 LCMT2
KDR KCNF1 ODC1 ACTG1 UTS2R SLC16A5 MYLK PAH RAMP3 SLC16A7 TIMP1 HIF3A ADCY2 GRP DDAH2 RASL11B GRINA CACNA1H SPP1 ADCYAP1R1 SLC38A5 NFATC2 SLC38A1 KCNA7 GHRL
ELMOD2 LBR VIPR1 ELANE MED17 EXOC2 SLCO2B1 MAPK3 MYH11 F2R MGAM COL5A3 INS PIGA APLN C5AR1 KCNK3 MMP1 KCNS3 KCNG2 ETV3 COX5A NPR2 AMY2A FST
PROM1 PSG6 LGALS1 CASR SLC22A6 COL1A2 PCLAF PLN CD4 DUOX1 HSP90AA1 NUS1 GOT2 VTI1B KCNA10 CYBA MAPK14 CMA1 OSTN LIMS1 DUOX2 GPX1 HMOX2 CPS1 GREM1
CAV2 SERPINA6 PTGDS MPST GPX5 G6PD GPX4 HPGD EFNB2 MAOA CDAN1 HLA-DOB PCDH18 NOX1 GPR135 RHCE PDIA3 PDE9A TF AQP1 GALNT13 NPY FUT2 PSG8 NPTXR
VCL GOT1 RHD ACTB NOSTRIN ASIC1 PPIG IGFBP3 SLC16A6 CRHBP MAP2K2 GRID1 SLC6A1 GOLGA5 ABCC2 KCNK6 PPBP CHID1 GJA1 SLC25A3 HSD11B1 CD1C ALOX15B PDE3A TARBP2
ABCA3 ABCC9 DNTT GATA4 PDGFA SRF ESAM PTH CYCS FKBP1C F5 KCNIP2 TRPM4 SLC8A1 CENPB PDE7A PLOD1 CLK1 SLCO1B3 LOX TFPI EIF3M ANXA5 PALD1 PDGFRB
ARG1 RETN TRPC5 EIF2AK4 LOXL3 HMGB1 RYR3 F2RL3 SNF8 JUN ERF FBXO32 GALNT15 AOPEP EIF2AK3 PROS1 TPST2 PTAFR FGF7 GATA6 GLB1 FTL HSPA4 FTH1 KRT84
GGA2 NAB2 MLYCD P2RX1 CBS CYP2C9 MESD IL13 CX3CL1 RBPJL EDA ABR MINK1 ADORA2B MMP13 PSMB6 PATE1 HTR2A TTN SKIC2 IGFBP2 MIF UNC5D ARHGAP24 ATP2B1
SIX1 TIMP4 IDS PRKG1 TPST1 FGF10 TRPV2 SMAD3 APOF PROS2P SERPINH1 PLA2G1B PF4 ONECUT3 PAX3 DNAJB9 CAVIN3 CCND1 ARHGEF2 GBA1 OXTR HMGCR RNASEH2A SLC24A3 IGLV6-57
GDF15 ANGPT2 RYR2 COL15A1 STAR HBB EPOR CACNA1G AGT ISYNA1 TMOD3 TFAP4 MRTFA SULT2A1 GNAQ CAST LIG3 SMAD6 BMP7 PTGER4 VEGFB SMOX IL1A MLN NOG
LHB BAX IGF2 NOXA1 KCNMA1 KCNB1 MYOCD PLA2G12A PTGS1 APOA1 CD47 LOXL4 ASS1 CD274 ELP1 CYP3A7 ADH5 FOS ACVR2A COL1A1 ACKR3 SFTPA1 MB ACTA2 ALOX5
TGFB3 ANGPTL1 KCNAB1 PDE1B PPP1R14A GEN1 SLC47A1 ESR1 TAP1 KCNC4 CX3CR1 RALA PTEN NOTCH3 CDH5 SSX2IP ABCB1 FGF1 GH1 GNLY CLIC4 SLCO1B1 SETD7 TLR4 BANP
PSMB1 GUSB KCNC3 CCN4 HP NOXO1 JAK2 PAK1 RAC2 GAA UAP1 SLC2A1 ABCG1 SLC27A2 CHD3 SLC27A4 ABCG4 FGR EGR4 HSD3B1 STAB1 CSNK2B SLC2A5 MRPS7 PLTP
VDAC2 ASRGL1 PZP PAM SLC43A2 AQP3 GYPC ERV3-1 NAGS GHSR SLC22A3 SULT1A4 SOX6 ABCC5 SLC27A1 POR UCN PLIN2 INHA PRL SLC30A1 CYB5A S100G TTR AQP8
NECTIN2 HSD3B2 AFP CRHR1 ANXA6 GH2 SLC35A2 NEO1 SSB ABCC1 SCP2 LNPEP TRIM21 SRY ABCA1 RUNX3 NR3C1 ABCB4 HLA-G SHC2 CLNK SHC4 PROC PRDM16 VDAC1
LIPG STC1 GLUL SULT1E1 ARHGEF16 KCNJ8 FLNB RHAG GAST SCARB1 PDLIM1
